Organism: Mus musculus
Source: miEAA, miRWalk GO mature

microRNAs (40):
- mmu-miR-18a-5p
- mmu-miR-34b-5p
- mmu-miR-136-5p
- mmu-miR-301b-3p
- mmu-miR-17-5p
- mmu-miR-15a-5p
- mmu-miR-145a-5p
- mmu-miR-24-3p
- mmu-miR-30e-5p
- mmu-miR-324-3p
- mmu-miR-134-5p
- mmu-miR-503-5p
- mmu-miR-155-5p
- mmu-miR-190a-5p
- mmu-miR-143-3p
- mmu-miR-124-3p
- mmu-miR-511-3p
- mmu-miR-362-5p
- mmu-mir-483
- mmu-miR-122-5p
- mmu-miR-758-3p
- mmu-miR-26a-5p
- mmu-miR-223-3p
- mmu-miR-709
- mmu-miR-455-3p
- mmu-miR-181b-5p
- mmu-miR-483-5p
- mmu-miR-340-5p
- mmu-miR-7b-5p
- mmu-let-7b-5p
- mmu-miR-297a-5p
- mmu-miR-541-5p
- mmu-miR-149-5p
- mmu-miR-101a-3p
- mmu-miR-148a-3p
- mmu-miR-425-5p
- mmu-miR-9-5p
- mmu-miR-181a-5p
- mmu-miR-19b-3p
- mmu-miR-142a-3p

microRNA set: GO0035556 intracellular signal transduction
